Set: PMC2556695-1476-4598-7-66-S1.xls-U87 dataset-U87 Dataset List Of Significantly P 0 01 Up- And Down-Regulated Genes The Data Were Ordered On The Base Of The PVal FDR Adjusted Column
Species: Homo sapiens
Database: Enrichr library Rummagene signatures
Study: PMC2556695
Set type: gene sets mined from supplementary tables of open-access papers
Resource: https://rummagene.com/

Labelled up (1925):
AADAT, AARS1, ABCA4, ABCB6, ABCD1, ABCE1, ABI1, ACAD8, ACAT1, ACOT13, ACOT7, ACOT9, ACOX1, ACOX2, ACP1, ACSL4, ACTA2, ACTL6A, ACTN1, ACTN3, ACTN4, ACTR10, ACTR2, ACTR3, ACVR1,
ACYP1, ADA, ADAM12, ADAM8, ADAM9, ADAMDEC1, ADAMTS1, ADCY3, ADCY8, ADK, ADNP, ADRM1, ADSL, ADSS2, AGFG1, AGO1, AGTRAP, AHCY, AHR, AIFM1, AIM2, AIMP2, AK1, AKR1A1, AKR1B10,
AKR1B15, ALCAM, ALDH1A3, ALDOC, ALG13, ALG3, AMACR, AMPD2, AMPH, ANAPC11, ANGPT1, ANKH, ANKRA2, ANLN, ANXA1, ANXA2, ANXA2P2, ANXA7, ANXA8, ANXA8L1, AP1S2, AP2A2, AP2B1, AP3B1, AP4B1,
APBB3, APEH, APLP2, APOBEC3B, APOBEC3D, APOBEC3F, APOBEC3G, APOBEC3H, APOL1, APOL2, APOL3, APOL4, APRT, AREG, ARFGAP1, ARHGAP10, ARHGAP11A, ARHGAP18, ARHGDIB, ARHGEF12, ARHGEF5, ARID4B, ARL1, ARMCX1, ARMCX2,
ARMCX3, ARPC2, ARPC3, ARRDC2, ARTN, ASAP1, ASNS, ASPH, ASS1, ATF2, ATF6, ATG12, ATG3, ATG5, ATG7, ATIC, ATN1, ATOX1, ATP1B1, ATP2B1, ATP2C1, ATP5MF, ATP6AP1, ATP6AP2, ATP6V0A2,
ATP6V0B, ATP6V0C, ATP6V0D1, ATP6V1C1, ATP6V1E2, ATP6V1F, ATP6V1G1, ATP6V1H, ATR, ATXN10, ATXN3, AURKA, AVPI1, AXL, AZIN1, B2M, B3GNT6, B4GALT2, B4GALT6, BAALC, BABAM2, BAG1, BAG2, BAIAP2, BAMBI,
BANP, BARD1, BATF3, BAZ1B, BBS2, BBS4, BBX, BCAS2, BDNF, BET1, BEX1, BEX2, BHLHE41, BIRC2, BIRC5, BLK, BLMH, BLOC1S1, BMAL1, BNIP2, BNIP3, BNIP3L, BOP1, BRD7, BRMS1,
BTBD1, BTBD3, BTG1, BTG2, BTN2A1, BTN2A2, BTN2A3P, BUB1, BUB3, BZW2, C1GALT1C1, C1R, C1S, C3, CA7, CA9, CAB39, CADPS, CALCOCO2, CALM1, CALR, CALU, CAMK2D, CAMLG, CANX,
CAP2, CAPN2, CAPN7, CAPRIN1, CAPZA1, CAPZB, CARD9, CASP1, CASP3, CASP7, CASP8AP2, CASP9, CAST, CAT, CAV1, CBFB, CBLB, CBR1, CBR3, CCDC47, CCL26, CCN1, CCN2, CCNA2, CCNB1,
CCNB2, CCND1, CCNDBP1, CCNE1, CCNE2, CCNG2, CCPG1, CCRL2, CCS, CCT2, CCT6A, CD164, CD244, CD44, CD59, CD82, CD99, CD99L2, CDC123, CDC25B, CDC27, CDC37L1, CDC45, CDC5L, CDC6,
CDCA7, CDH13, CDH4, CDK7, CDKN1A, CDKN2D, CDKN3, CDS1, CEBPD, CEBPG, CELF1, CENPC, CENPK, CENPN, CEP170, CEP250, CEP350, CERS2, CERT1, CFAP263, CFAP298, CFDP1, CFLAR, CHAF1A, CHAF1B,
CHD1, CHD4, CHIC2, CHMP1B, CHMP5, CHN1, CHRNA9, CHST1, CHST11, CIAO1, CIB1, CINP, CITED2, CKAP4, CKLF, CKS1B, CKS2, CLCC1, CLDND1, CLGN, CLIC4, CLIP1, CLIP2, CLIP3, CLK1,
CLK2, CLN5, CLNS1A, CLP1, CLTC, CMAS, CMC2, CNIH4, CNN3, CNOT2, CNOT8, CNP, CNPY2, COG5, COL13A1, COL16A1, COL1A2, COL6A1, COL6A3, COL8A1, COMMD10, COMMD3, COMMD5, COP1, COPA,
COPB1, COPB2, COPE, COPS4, COQ7, COQ8A, CORO1C, CORO2B, COX6B1, COX7A2, COX7A2P2, COX7C, COXFA4, CPE, CPS1, CPSF3, CREB3L1, CREBZF, CREG1, CRIM1, CRIPT, CRNKL1, CRYAB, CRYM, CRYZ,
CSE1L, CSNK1A1, CSNK1E, CSRP1, CSRP2, CSTF2T, CTBP2, CTDSP1, CTDSPL2, CTNNA1, CTNNAL1, CTNNB1, CTPS1, CTSA, CTSB, CTSF, CTSK, CTSL, CTSV, CUL5, CWC27, CYB561, CYB5A, CYFIP1, CYFIP2,
CYP1B1, CYP26B1, CYTH1, DAAM1, DARS1, DAZAP1, DBI, DCAF6, DCBLD2, DCK, DCLRE1A, DCTN4, DCUN1D1, DDB2, DDI2, DDIT3, DDR1, DDR2, DDX10, DDX18, DDX20, DDX27, DDX28, DDX39A, DDX3X,
DDX5, DDX50, DECR1, DECR2, DEGS1, DEK, DENND1A, DERL2, DGKA, DGKD, DGKG, DHRS2, DHX15, DHX32, DHX36, DHX8, DIAPH3, DIS3, DKC1, DKK1, DLC1, DLD, DLG1, DLG2, DLL1,
DLX2, DNAJA1, DNAJA2, DNAJB11, DNAJB4, DNAJB5, DNAJC1, DNAJC15, DNASE2, DNM1, DNPEP, DOCK1, DPF2, DPM1, DPM3, DPP7, DPYD, DPYSL2, DPYSL3, DPYSL4, DROSHA, DSE, DSTN, DTD1, DTWD1,
DTYMK, DUSP1, DUSP10, DUSP11, DUSP12, DUSP14, DUSP5, DUSP6, DUT, DVL1, DVL1P1, DYNLL1, DYRK1A, DYRK3, E2F5, E2F6, EBNA1BP2, EBP, ECH1, ECI1, EDC4, EDEM2, EDIL3, EDN2, EED,
EGLN1, EGR1, EGR2, EGR3, EHHADH, EHMT1, EID1, EIF2AK3, EIF2B2, EIF2S1, EIF2S2, EIF2S3, EIF2S3B, EIF3A, EIF3C, EIF3CL, EIF3H, EIF3M, EIF4A2, EIF4E, EIF4EBP3, EIF4G2, EIF4G3, EIF5B, ELAC1,
ELK3, ELL, ELL2, ELOVL4, ELOVL5, ELP2, EMG1, EML1, EMP1, EMP2, ENPP2, ENY2, EP300, EPAS1, EPB41L4B, EPHB2, EPN2, EPRS1, EPS8, ERBIN, ERCC1, ERCC5, EREG, ERLIN1, ERRFI1,
ESM1, ETAA1, ETFA, ETV1, EXO1, EXOC4, EXOSC10, EXOSC3, EXT1, EXTL2, EZH2, F3, FABP5, FABP5P3, FAIM, FAM114A2, FAM120A, FAM156A, FAM156B, FAM3C, FAM53C, FAP, FARP1, FARSB, FBL,
FBN1, FBXL3, FBXL5, FBXO3, FBXO30, FBXO32, FBXO5, FBXO9, FBXW11, FDXR, FEM1A, FEN1, FGF1, FGF5, FHL2, FIBP, FICD, FIGNL1, FJX1, FLNC, FLOT2, FMR1, FN1, FOS, FOSL2,
FOXC2, FOXD1, FOXM1, FOXN2, FRG1, FSTL1, FTL, FUBP1, FUCA1, FUT8, FXR1, FXYD5, FYCO1, FZD2, FZD4, FZD6, FZD7, G0S2, GAA, GABARAPL1, GABARAPL2, GABARAPL3, GADD45A, GALNT1, GALNT2,
GALNT6, GALNT7, GALR3, GAMT, GART, GATM, GBA1, GBE1, GBF1, GBP1, GBP2, GBP3, GCLC, GCLM, GDF15, GDI1, GEM, GFM1, GFM2, GFPT2, GGH, GGNBP2, GHDC, GHITM, GID8,
GLA, GLG1, GLI3, GLIPR1, GLMN, GLRX, GLRX2, GLT8D1, GMDS, GMPPA, GMPS, GNAI1, GNAQ, GNAS, GNB1, GNG10, GNG11, GNL3, GNPDA2, GNRH1, GOLGA1, GOLGA3, GOLGA4, GOLGA5, GOLGB1,
GOLPH3, GON7, GOPC, GOSR1, GPBP1L1, GPC6, GPER1, GPI, GPNMB, GPR108, GPR183, GPR35, GPR45, GPT, GPX1, GRB10, GRB14, GRIPAP1, GRN, GRSF1, GSE1, GSN, GSPT2, GSS, GSTO1,
GSTP1, GSTT1, GSTT2, GSTT2B, GTF2B, GTF2E2, GTF2F2, GTF2H1, GTF2I, GTF3C3, GTPBP4, GTSE1, GUCA2B, GYS1, H1-0, H1-1, H1-10, H1-2, H1-4, H1-5, H2AC18, H2AC19, H2AC4, H2AC8, H2AX,
H2AZ1, H2AZ2, H2BC11, H2BC13, H2BC5, HACL1, HACL2, HADHB, HARS2, HBP1, HBS1L, HCFC2, HCRTR1, HDGF, HDHD5, HDLBP, HELQ, HEMK2, HERC1, HERC2, HERC3, HERPUD1, HES1, HEXB, HIF1A,
HINT1, HIPK2, HIRA, HK1, HLA-DMB, HLA-DRA, HLTF, HM13, HMGA1, HMGB1, HMGB2, HMGB3, HMGCR, HMGN2, HMGN5, HNMT, HNRNPA3, HNRNPC, HNRNPCL1, HNRNPCL2, HNRNPCL4, HNRNPD, HNRNPDL, HNRNPF, HNRNPH1,
HNRNPH3, HNRNPL, HNRNPM, HNRNPR, HNRNPU, HOMER1, HOXD8, HPCA, HPCAL1, HPRT1, HPS1, HPS5, HS3ST3A1, HSBP1, HSF2, HSPA13, HSPA2, HSPA4L, HSPA5, HSPB1, HTATSF1, HTRA1, HYOU1, HYPK, IARS1,
ID1, ID2, ID3, ID4, IDH1, IDS, IER2, IER3, IER3IP1, IFI30, IFI44, IFIT1, IFIT1B, IFIT2, IFITM2, IFITM3, IFRD1, IFRD2, IFT57, IGF2BP2, IGF2BP3, IGFBP1, IGFBP3, IGFBP7, IK,
IL1B, IL1RN, IL2RB, IL6, IMMP2L, IMMT, IMP3, ING2, INPP1, INPP4B, INSIG1, IP6K2, IPO13, IPO5, IPO7, IQGAP1, IRF2, IRF9, ISG15, ITGA2, ITGA3, ITGA5, ITGB1, ITGB1BP1, ITGB3BP,
ITGB5, ITGBL1, ITPR1, ITPR2, ITPR3, ITPRID2, IVNS1ABP, JKAMP, JRKL, KATNA1, KCMF1, KCNMA1, KCNN4, KCTD10, KDM3A, KDM3B, KDM5A, KDM5B, KDM6A, KHDRBS1, KHSRP, KIAA0753, KIF13A, KIF13B, KIF1B,
KIF20A, KIF22, KIF23, KIF2A, KIF2C, KLF10, KLF2, KLF4, KLF5, KLF6, KLHDC2, KLHL2, KNTC1, KPNA1, KPNA2, KRT13, KRT15, KRT17, KRT18, KRT33A, KRT35, KRTAP1-1, KRTAP1-3, KRTAP1-4, KRTAP1-5,
KTN1, KYNU, LAGE3, LAMA4, LAMB2, LAMB3, LAMC1, LAMTOR3, LAMTOR5, LARGE1, LARP7, LBR, LCMT1, LEPROTL1, LGALS3, LGALS3BP, LGALS8, LGMN, LGR4, LHX2, LIF, LIG4, LIMK1, LIMK2, LIN7B,
LMO2, LOX, LOXL1, LOXL2, LPXN, LRP8, LRPPRC, LRRC1, LRRC4, LSM3, LTA4H, LTBP1, LUC7L3, LUM, LXN, LYRM4, MAB21L1, MACF1, MACROH2A1, MAD2L1, MAGED1, MAGEH1, MALT1, MAN2A1, MAN2A2,
MANBAL, MAP1A, MAP2K1, MAP2K3, MAP2K4, MAP3K12, MAP4, MAP4K4, MAP4K5, MAPK10, MAPK11, MAPK6, MARCHF6, MARCHF7, MARCKSL1, MARF1, MAST2, MATR3, MBD1, MBD2, MBD4, MBIP, MBNL2, MCAM, MCL1,
MCM2, MCM3, MCM5, MCM6, MCM7, MDH1, MDH2, MED17, MED21, MED4, MED7, MELK, MESD, MEST, METAP1, METTL1, METTL9, MFAP1, MGARP, MGAT1, MGLL, MID1, MIF, MIMS2, MINPP1,
MIS18A, MKI67, MKLN1, MKNK1, MKRN1, MKRN4P, MLF1, MLF2, MLLT11, MLPH, MMP1, MNAT1, MNDA, MOB4, MORF4L1, MPLKIP, MPP4, MPPE1, MPST, MRPL13, MRPL16, MRPL17, MRPL19, MRPL22, MRPL24,
MRPL30, MRPL32, MRPL39, MRPL40, MRPL50, MRPL58, MRPS2, MRPS27, MRPS28, MRPS6, MRS2, MSANTD3-TMEFF1, MSH2, MSH3, MSH6, MSL3, MSN, MSRA, MSX1, MT1X, MT2A, MT4, MTA1, MTCH2, MTERF1,
MTHFD1, MTHFS, MTRES1, MTREX, MUS81, MVP, MXI1, MYH3, MYH9, MYL6B, MYNN, MYO10, MYO1E, MYO5A, MYOF, MYOZ2, N4BP1, NAE1, NAF1, NAMPT, NAP1L1, NAP1L3, NARS1, NASP, NAT1,
NAT2, NAV2, NBEA, NBR1, NCBP1, NCKAP1, NCOA1, NCOA6, NCOR1, NCOR2, NCR1, NDC80, NDE1, NDN, NDRG1, NDUFA13, NDUFA2, NDUFA5, NDUFA8, NDUFB2, NDUFB9, NDUFS1, NDUFS3, NDUFS4, NDUFS5,
NEDD4L, NEU1, NEUROG3, NFE2L2, NFIB, NFIL3, NFKB1, NFKBIE, NFYB, NIBAN1, NIF3L1, NIFK, NINJ1, NIP7, NIPBL, NKIRAS1, NKRF, NKTR, NLRP1, NMB, NME1-NME2, NME2, NME2P1, NME7, NMI,
NMT1, NMT2, NMU, NOC3L, NOP16, NOP56, NOTCH2, NPAS2, NPC1, NPC2, NPEPPS, NPLOC4, NPM1, NPY1R, NR0B1, NR2F1, NR2F2, NR3C1, NRDC, NRGN, NRIP1, NRIP3, NRP1, NSD2, NSMCE3,
NT5C3A, NT5E, NTS, NUDCD1, NUDT1, NUDT5, NUF2, NUMB, NUP107, NUP133, NUP155, NUP62, NUP88, NUSAP1, NXF1, NXT1, OAT, OAZ2, ODC1, OGA, OGG1, OLA1, OLFML3, OPA1, OPN3,
OPTN, ORC3, ORC4, ORC5, ORC6, ORMDL2, OS9, OSBPL11, OSBPL6, OSBPL9, OSER1, OSTF1, OXA1L, OXCT1, OXR1, P2RX2, P4HA2, PABPC1, PABPC3, PAFAH1B1, PAICS, PAIP1, PAIP2, PALMD, PALS1,
PAM, PAPPA, PARD6G, PARG, PARP1, PARVA, PAX8, PAXBP1, PBK, PBX3, PCBP4, PCDH17, PCDH9, PCDHB11, PCDHB12, PCDHB2, PCGF6, PCLAF, PCM1, PCNA, PCNT, PCOLCE, PCOLCE2, PCSK5, PDCD10,
PDCD2, PDCD4, PDCD6, PDCD6IP, PDE4B, PDE4D, PDE4DIP, PDGFC, PDIA4, PDK2, PDK4, PDLIM1, PDP1, PDRG1, PDX1, PECR, PEG10, PELO, PEX1, PEX11B, PEX14, PEX3, PFDN2, PFKP, PFN2,
PGK1, PGLS, PGM3, PHF3, PHGDH, PHIP, PHKB, PHLDA2, PHTF1, PHYH, PI4K2A, PIAS3, PIBF1, PIGC, PIGH, PIGK, PIGP, PIK3CB, PIK3R3, PIK3R4, PISD, PJA1, PKIB, PKLR, PKMYT1,
PKP4, PLAA, PLAU, PLCE1, PLEC, PLIN3, PLK1, PLOD2, PLRG1, PLTP, PMAIP1, PMM2, PMPCB, PMS2, PNMA1, PNN, PNRC1, PODXL, POGLUT1, POLA1, POLD2, POLD4, POLI, POLR2B, POLR2D,
POLR2H, POLR2I, POLR2K, POLR3C, POLR3K, POLRMT, PON2, POP4, POT1, PPA2, PPARG, PPDPF, PPFIBP1, PPIC, PPIF, PPIL3, PPM1A, PPM1D, PPM1G, PPP1CC, PPP1R12A, PPP1R16A, PPP1R2, PPP1R2B, PPP1R2P1,
PPP2R1B, PPP2R3A, PPP2R5A, PPP2R5E, PPP3CA, PPP3CC, PPP6C, PRAF2, PRB1, PRB2, PRB3, PRB4, PRC1, PRCC, PRDM10, PRDX4, PRDX5, PRDX6, PREP, PRH1, PRH2, PRIM1, PRIM2, PRKAA2, PRKAB1,
PRKAG2, PRKAR1A, PRKCI, PRKDC, PRKG1, PRMT6, PROCR, PRORP, PROS1, PRPS2, PRPSAP2, PRRC2B, PRSS1, PRSS2, PRSS3, PRSS3P2, PSMA1, PSMA3, PSMA4, PSMB1, PSMB4, PSMB7, PSMC1, PSMC2, PSMC3IP,
PSMC4, PSMC6, PSMD1, PSMD12, PSMD14, PSME2, PSME3IP1, PSMG1, PSMG2, PSRC1, PTDSS1, PTEN, PTGES2, PTGES3, PTK2, PTPN12, PTPRA, PTPRE, PTPRF, PTPRG, PTPRK, PTPRM, PTPRN2, PTS, PTTG1,
PTTG1IP, PTTG2, PTTG3P, PTX3, PUM1, PUM2, PUM3, PUS1, PWP1, PXMP2, PYHIN1, QPCT, QSOX1, R3HDM1, RAB10, RAB11A, RAB14, RAB18, RAB1A, RAB27B, RAB31, RAB3GAP1, RABEP1, RABGGTB, RACGAP1,
RAD21, RAD23B, RAD50, RAD51AP1, RAD54B, RAD54L, RAI14, RALA, RAN, RANBP2, RAP1B, RAP1BL, RAP1GDS1, RAPGEF2, RAPGEF6, RARB, RARS1, RASA1, RASAL2, RB1, RBBP8, RBFOX2, RBM14, RBM14-RBM4, RBM15,
RBM3, RBM39, RBM4, RBM5, RBM7, RBMS1, RBMX, RBPMS, RBX1, RCN2, RDH11, RECQL, REPIN1, REPS1, REV3L, RFC1, RFC3, RFC4, RFC5, RGL1, RGS17, RGS2, RGS20, RGS3, RGS4,
RHBDD2, RHEB, RHOC, RHOD, RHOG, RIDA, RILP, RNASE4, RNASEH2A, RND3, RNF103, RNF112, RNF20, RNF25, RNF26, RNF6, RNF7, RNGTT, ROMO1, RPA1, RPA2, RPL10A, RPL15, RPL17, RPL22,
RPL28, RPL3, RPL9, RPN2, RPP30, RPP40, RPS27L, RPS6KB1, RRAD, RRAGA, RRAGC, RRAS2, RRM1, RRM2, RRS1, RSL24D1, RSU1, RTN4, RTN4IP1, RXYLT1, RYK, S100A11, S100A14, S100A3, S100A9,
SAC3D1, SAE1, SALL1, SAP30, SAT1, SATB1, SAXO6, SC5D, SCAF11, SCAMP3, SCG5, SCGB3A1, SCHIP1, SCP2, SCPEP1, SDF4, SDHD, SEC23IP, SEC24B, SEC24D, SEC31B, SECISBP2, SELENOF, SELENOM, SEMA3C,
SEMA5A, SENP2, SEPHS2, SEPTIN7, SERF1A, SERF1B, SERPINA1, SERPINB1, SERPINB2, SERPINB7, SERPINE2, SERPINI1, SERTAD1, SESN1, SETMAR, SF1, SF3B1, SF3B3, SFTPC, SGCE, SGSH, SH3BGRL3, SH3GLB1, SHB, SHMT2,
SHOC2, SHOX2, SIGMAR1, SIRPA, SIRT1, SKAP2, SKIL, SLBP, SLC16A1, SLC16A2, SLC16A6, SLC18B1, SLC19A2, SLC1A1, SLC20A1, SLC22A5, SLC24A1, SLC25A12, SLC25A13, SLC25A14, SLC25A4, SLC2A1, SLC30A1, SLC30A5, SLC30A9,
SLC31A2, SLC35A1, SLC44A1, SLC4A1AP, SLC67A1, SLC9A7, SLIT2, SLU7, SMAD2, SMARCA4, SMARCA5, SMARCAL1, SMARCC1, SMARCC2, SMC2, SMC3, SMOX, SMS, SMTN, SNAI1, SNAPC2, SNRPA, SNRPA1, SNRPG, SNRPGP15,
SNUPN, SNW1, SNX4, SNX5, SNX6, SNX7, SNX9, SOCS3, SOCS5, SOCS6, SORBS2, SOX9, SPAG1, SPAG4, SPARC, SPATA2, SPATA7, SPC25, SPDEF, SPEN, SPG7, SPHK1, SPIRE1, SPOCK1, SPP1,
SPR, SPRR2A, SPRR2B, SPRR2D, SPRR2E, SPRR2F, SPRR2G, SPRY2, SPTAN1, SPTBN1, SPTLC1, SPTLC3, SQLE, SQOR, SREBF1, SRI, SRM, SRP14, SRP19, SRP9, SRPX, SRSF10, SRSF11, SRSF2, SRSF3,
SRSF7, SRSF9, SS18L2, SSB, ST3GAL4, ST3GAL6, STAM, STAMBP, STAT1, STAT3, STAU1, STIM1, STK24, STK39, STMN1, STX1A, STX3, STX5, STXBP3, SUCO, SUGCT, SUMO1, SUMO3, SUPT5H, SUPT7L,
SUZ12, SVEP1, SVIL, SYNC, SYPL1, TAB2, TACC3, TADA1, TAF1A, TAF1C, TAF7, TAF9, TAP1, TARDBP, TARS1, TASOR, TATDN1, TAX1BP1, TBC1D2, TBCC, TBCE, TBK1, TBL1X, TBL1Y, TBX2,
TCEA2, TCEAL1, TCERG1, TCF4, TCF7, TCF7L2, TDG, TDP2, TEAD1, TECR, TFAM, TFB2M, TFDP1, TFDP3, TFG, TFPI, TFRC, TGDS, TGFBI, TGFBR2, THAP12, THBS2, THEMIS2, TIGAR, TIMELESS,
TIMM13, TIMM17A, TIMP1, TIMP3, TIMP4, TK1, TKT, TLNRD1, TLR3, TM2D3, TM4SF1, TM9SF2, TMED2, TMEFF1, TMEM126B, TMEM138, TMEM14B, TMEM14C, TMEM14DP, TMEM14EP, TMEM165, TMEM184B, TMEM205, TMEM54, TMEM59,
TMF1, TMLHE, TMPO, TMPRSS15, TMTC1, TNC, TNFAIP1, TNFAIP6, TNFRSF10A, TNFRSF10B, TNFRSF10C, TNFRSF10D, TNFRSF14, TNFRSF1A, TOMM20, TOMM40, TOP1, TOP2A, TOP2B, TOPBP1, TOPORS, TOR1B, TP53, TP53BP1, TP53BP2,
TPBG, TPD52, TPR, TPST1, TPTEP2-CSNK1E, TPX2, TRADD, TRAF4, TRAF6, TRAK2, TRAPPC2, TRAPPC8, TREX1, TRIAP1, TRIB1, TRIB3, TRIM13, TRIM21, TRIM24, TRIM28, TRIM32, TRIM33, TRIM44, TRIM68, TRIO,
TRIP11, TRIP12, TRIP13, TRIP4, TRIP6, TRIT1, TRPC4AP, TRRAP, TSFM, TSG101, TSPAN12, TSPAN5, TST, TTC3, TTK, TUBA1A, TUBB, TUBB6, TULP3, TWF1, TXNIP, TYMS, UAP1, UBA1, UBA2,
UBA3, UBE2A, UBE2B, UBE2C, UBE2D2, UBE2D3, UBE2E3, UBE2T, UBE3A, UBE4A, UBL5, UBQLN1, UBR5, UCHL1, UCN, UFL1, UGGT2, UGP2, UHRF1, ULBP1, ULBP2, ULBP3, UNG, UPF3A, UPF3B,
UQCR11, UQCRFS1, UQCRFS1P1, UROD, USO1, USP1, USP10, USP11, USP13, USP16, USP32, USP6, USP8, USP9X, UTP14A, UTP14C, UXS1, VAT1, VBP1, VCAN, VCL, VEZT, VGLL1, VMP1, VPS28,
WAC, WARS1, WBP11, WDR1, WDR11, WDR6, WDR7, WNK1, WNT5A, WNT5B, WSB1, WTAP, WWP1, WWP2, XPO1, XPOT, XRCC5, YAP1, YBX3, YEATS4, YWHAE, YWHAQ, YWHAZ, ZBTB11, ZBTB20,
ZC3H15, ZDHHC2, ZEB2, ZFAND5, ZFP36L2, ZFP37, ZFP91, ZFYVE1, ZIC2, ZMYM2, ZMYND8, ZNF12, ZNF146, ZNF148, ZNF207, ZNF217, ZNF22, ZNF274, ZNF346, ZNF35, ZNF45, ZNF638, ZNF787, ZNHIT3, ZWINT
